Organism: Rattus norvegicus
Source: Gene Ontology annotations
Aspect: biological process
Further genes annotated only to more specific terms: 3052
Evidence codes: IEA electronic annotation; ISO sequence orthology

Genes annotated directly (3):
- Mitf (melanocyte inducing transcription factor): involved in, ISO
- Wnt3a (Wnt family member 3A): acts upstream of or within, ISO
- Med1 (mediator complex subunit 1): involved in, IEA; ISO

GO term: regulation of RNA biosynthetic process
Any process that modulates the frequency, rate or extent of RNA biosynthetic process.
Identifier: GO:2001141
Synonyms: regulation of RNA anabolism; regulation of RNA biosynthesis; regulation of RNA formation; regulation of RNA synthesis
Parent terms: is a regulation of macromolecule biosynthetic process; is a regulation of RNA metabolic process
Regulates: regulates RNA biosynthetic process
Child terms with annotated genes: regulation of DNA-templated transcription (3050); regulation of termination of DNA-templated transcription (9); regulation of single stranded viral RNA replication via double stranded DNA intermediate (8); negative regulation of RNA biosynthetic process (1342); positive regulation of RNA biosynthetic process (1694)
